ZNF382 (zinc finger protein 382)
Homo sapiens, ChEA3 tissue library, hematopoietic

Content: genes co-expressed with the factor in samples of this tissue

Co-expressed genes (300):
TACC2, SSTR2, PDE4C, CHST6, MOGAT3, CA5A, HAMP, MOBP, DRAXIN, TLCD2, DACT3, PLPP2, RIMS2, NPFFR1, ZNF793, TSPAN10, TCF23, A1BG, SPIRE2, WTIP, MGAT4C, SCRG1, RP11-286N22.8, AC016712.1, CTRC,
SHISA9, MARVELD3, SLC28A2, TSLIG3C, ZNF713, ADAMTS4, CNDP1, AC073065.3, PLA2G4C, RBM22P2, FBXO27, ZNF554, DENND2A, ZBTB8B, GLB1L3, SLC29A4, ZNF774, ITIH5, USHBP1, PKD1L2, HAP1, SCN3B, SH2D3A, CACNA1A, OPA3,
GGT6, PCDHB1, CFAP74, ZBTB8A, SYNPO2L, SLC1A6, TFAP4, GHR, OPRD1, MYO15A, C3orf70, ADAMTSL3, ADAM29, BMPR1A, HMGB1P39, FBXO48, GTF2IRD1, HCAR1, GTF2IRD2, PRKN, SULT2A1, DNAL1, C5AR2, ADGRF1, SLC7A14,
DOCK8-AS1, KIR3DX1, RP11-111M22.2, SCIN, ZNF843, KCNH6, ATP6V0D2, CPT1C, RFTN2, GEMIN6, P2RX5-TAX1BP3, CATSPERG, MYH7B, CFAP221, ONECUT3, CYP4F8, CHST5, KSR2, GJC1, ACBD7, KCNE4, FBLIM1, SAG, NMNAT1, BCAS4,
C2orf92, SAMD5, ZNF19, MAS1, SLC16A10, KCTD19, ARPIN, STMND1, PIGR, FITM2, FUT2, COLEC12, GREB1, LRRC74B, YWHAQP5, WNT9B, PROSER3, TYRO3, MRPS17P1, TMEM130, MDS2, SLC35E3, RHBG, CCDC198, GPR83,
CYP3A5, DISP2, SLC14A2, ZNF969P, BEND2, SPATA17, RDH16, ASGR1, RP1-34L19.1, CTB-159G17.3, SLC24A2, RERG, KCNJ6, CCDC40, ZNF483, AC110926.4, GTF2IP7, MPLKIP, ZNF716, HERC2P8, PDCD6IPP2, RP11-382D8.5, MPV17L, KB-1980E6.2, POPDC1,
IYD, CDKL5, INGX, GALR1, HES2, PTGR2, TRIM73, PRR27, GFOD2, MAST1, HERC2P5, PLXDC1, HINFP, PGBD5, LGI1, SLC25A16, CAMK2B, ARHGEF4, MANSC1, ACOT11, COX6B2, PSPN, FAM221A, ZNF674, CA6,
KCNK3, LRRC37A9P, FAM9C, ZFR2, CLCN2, PCDHA4, SPATA6L, RPLP0P2, ATCAY, SLC47A1, CA14, DENND2C, ZFP14, CNKSR3, SVOP, PPP5D1P, RILPL1, RP11-484L7.1, SOX13, RP11-15G8.1, WFDC1, DSG3, AP4S1, RP11-307A17.2, LRMDA,
SLC1A2, ACACB, ZNF383, SLC60A2, CYP2B7P, SIM2, IQANK1, ETFBKMT, ZNF385C, LRTOMT, FER1L4, TMC7, SYP, NOS1, KIF6, ZDHHC8BP, RPP14, PCDHGA8, HSD17B2, RP11-1348G14.1, CFAP251, SLC52A1, RSPH10B, VSTM4, TMEM134,
KCNJ5, ASB18, UQCRHL, RP1-296G17.3, CTD-2554C21.2, RSPH10B2, EMP2, LASP1NB, DMWD, OTUD7B, LRRC56, RP11-333E13.4, MIR9-1HG, NUGGC, SLC51A, RP11-58E21.1, C4orf36, MOCS3, CCBE1, MYCBPAP, SEC14L6, PROM2, AACS, PTGIR, ZNF556,
GALNT16, ZNF519, CCR4, PCDHA5, FAM227A, MAGI2, RP13-130D24.1, PRR19, RNF207, INKA2, LRRC36, ZNF283, SLITRK2, PRSS27, ARHGAP28, IFT22, SLC36A2, STPG1, FGF13, CCDC30, EFCAB12, C6orf132, KLC3, ANKS4B, TRIM16L,
ACTR3C, AC009967.3, LHFPL5, RP11-44F14.1, LRTM1, CCNB3P1, RBFOX3, CCDC27, PDE6A, CEACAM19, TRIM72, AGMAT, RP11-354K4.1, FRMPD1, MALL, ABCC9, TTC16, ST8SIA1, CTC-543D15.1, PTPN3, PRELP, MINAR2, PPP1R13L, HUNK, LINC03042
